Organism: Homo sapiens
Source: Probes & Drugs

Targets (4):
- NPBWR1 (neuropeptides B and W receptor 1): biochemical pActivity 5.3
- OPRD1 (opioid receptor delta 1): biochemical pActivity 6.0
- OPRK1 (opioid receptor kappa 1): biochemical pActivity 6.0
- OPRM1 (opioid receptor mu 1): biochemical pActivity 9.07

Compound: CTOP
